Transcription factor: DACH2 (dachshund family transcription factor 2)
Species: Homo sapiens
Database: ChEA3, ARCHS4 co-expression library
Content: the 300 genes whose expression follows the factor's most closely across public RNA-seq samples

Co-expressed genes (300):
KIF3A, KCTD16, MAP2, CNTN3, PPP4R4, PAK3, RTN1, BEX1, FRRS1L, BEX2, SCN2A, SVOP, PNMA2, CSRNP3, SCG3, SCN3B, RALYL, BEX4, PPFIA2, RUFY3, MLLT11, G6PC2, RAB3C, PNMA8A, NMNAT2,
PREPL, CREG2, MYT1L, GAD2, PCSK1, NOVA1, MAP1B, KCNC2, REEP1, CLASP2, STMN4, MAPK10, INA, XKR4, SYT13, PGM2L1, NAP1L3, CRMP1, TUBA1A, SERINC1, GAP43, CTNNA2, NALCN, ELAVL4, NOL4,
INS, TMEM35A, STMN2, ST8SIA3, LRRC49, SYT4, CASR, CELF4, MSANTD3-TMEFF1, TRIM2, FAM229B, GABRG2, NAP1L5, TAGLN3, GNG2, CDK5R1, TTC3, ADGRB3, NAPB, WDR1, STMN1, TSPYL1, ANK2, ZNF483, DPYSL5,
NREP, STXBP1, ABI2, PCLO, FAXC, NRXN3, TMOD2, NBEA, GNG3, GABRB3, UCHL1, MAGI2, FGF13, SYT16, SLC4A10, FXYD6, MARCHF6, NCAM1, TCEAL7, CADM2, WDR17, GRIN2B, BEX5, AP3B2, GRIA4,
CXADR, GNG4, KIF5C, ABCC8, FUT9, DNAJC12, MAPT, PLPPR4, SYT11, HECW1, PPP2R2B, GSTA4, SLC7A14, WSCD2, AKAP6, TUBB2A, PPP1R9A, ERO1B, ACTL6B, SEPTIN3, ATL1, ELAVL2, SNAP91, UNC80, CACNA2D1,
ENTPD3, NSG2, DPYSL2, ZC2HC1A, CNTNAP2, SCN3A, ATCAY, SZRD1, RIMS2, ISY1-RAB43, TCEAL2, LSAMP, FNBP1L, CLVS2, RTN3, ZNF713, ARHGEF9, CPE, SLC4A8, U2AF2, CD200, NALF1, ERC2, PGAP4, BLCAP,
RPL12, SH3GL2, TLN1, UNC13A, HDGF, KIAA0408, ATAT1, AMPH, DGKB, APH1A, GDAP1, CAMKV, HNRNPL, FRMPD4, SGSM1, KIDINS220, GNAO1, FLII, STXBP5L, SLC2A13, KIFAP3, DAAM1, GPR137C, DLG2, KIRREL3,
MCF2L2, SYT5, TUBB2B, PDX1, ZNF793, RNFT2, CNKSR2, EIF4G1, CNTN1, ATP8A2, MYH9, LY6H, FAM171B, SGIP1, TMEM59L, ZDHHC5, PIANP, CDH18, GPRASP3, MOGS, SCGN, RPL29, HMGCLL1, TERF2IP, GRIA3,
ENO2, PDE1A, FZD3, PFN2, CCDC184, MORN4, MSN, ADCYAP1, RCAN2, SLC30A8, LRRC59, PTPRO, PEX5L, RBFOX2, ANKS1B, PLCXD3, CPT1C, TBC1D24, GRM7, HS6ST3, RGS7BP, MAGED4B, STOX2, VSTM2A, ADGRL3,
HPCAL4, SYT14, KIF21A, SNAP25, RAPGEF4, LONRF2, ICA1L, CACNA1E, SV2A, ZBTB8B, SP1, GPM6A, DYNC1I1, ADD2, USP11, PRLH, PTPRN, VAT1L, NSF, TMEM169, NEXMIF, FAM120A, DCLK1, FMN2, BSCL2,
UPF1, NAP1L2, RUNDC3A, INPPL1, EIF3B, NRCAM, RAB1B, ANKRD46, GANAB, WSB1, SDF4, NOP9, TTC9B, DZIP3, PKIA, LRFN5, ARNT2, PAK5, MAP6, ATP6V0A1, CADM1, RAB3A, CELF3, SHC3, EEF1D,
GRIN2A, KCNV1, ATP6V1A, CALM1, SSBP2, ARHGEF7, KSR2, CAMK2N1, GNAL, JAKMIP2, RBFOX1, DISP2, KIF5A, CCDC90B, BTBD8, DNAJC6, RUNDC3B, NRXN1, IDS, RAB6B, ZNF774, GCN1, SMARCD2, PGAP1, PJA2
